GO term: microcystin transport
Species: Danio rerio
Database: Gene Ontology annotations
Description: The directed movement of a microcystin into, out of or within a cell, or between cells, by means of some agent such as a transporter or pore.
Identifier: GO:1905431
Parent terms: is a nitrogen compound transport
Aspect: biological process
Evidence codes: IDA direct assay

Genes annotated directly (3):
- slco1d1 (solute carrier organic anion transporter family, member 1D1): acts upstream of or within, IDA PMID:26055554
- slco1f2 (solute carrier organic anion transporter family, member 1F2): acts upstream of or within, IDA PMID:26055554
- slco1f4 (solute carrier organic anion transporter family, member 1F4): acts upstream of or within, IDA PMID:26055554
